Organism: Xenopus laevis
Source: Gene Ontology annotations
Aspect: biological process
Evidence codes: IEA electronic annotation

Genes annotated directly: acts upstream of or within, IEA (10):
- opn1lw.L (opsin 1 (cone pigments), long-wave-sensitive L homeolog)
- opn1sw.L (opsin 1 (cone pigments), short-wave-sensitive L homeolog)
- opn1sw2.S (opsin 1, short wave sensitive gene 2 S homeolog)
- opnpl.L (pinopsin-like [provisional] L homeolog)
- opnpt.L (parietopsin L homeolog)
- rgr.L (retinal G protein coupled receptor L homeolog)
- rgr.S (retinal G protein coupled receptor S homeolog)
- rho.2.L (rhodopsin, gene 2 L homeolog)
- rho.L (rhodopsin L homeolog)
- rho.S (rhodopsin S homeolog)

Further genes annotated to more specific terms (6):
opn5.L, gnat1.L, gna11.L, gnaq.L, opn5.S, gnaq.S

GO term: phototransduction
The sequence of reactions within a cell required to convert absorbed photons into a molecular signal.
Identifier: GO:0007602
Parent terms: is a signal transduction; is a detection of light stimulus
Child terms with annotated genes: phototransduction, visible light (5); phototransduction, UV (2); G protein-coupled opsin signaling pathway (2)
